Organism: Rattus norvegicus
Source: Gene Ontology annotations
Aspect: biological process
Evidence codes: ISO sequence orthology

Genes annotated directly (5):
- Ninj1 (ninjurin 1): involved in, ISO
- Tyrobp (transmembrane immune signaling adaptor Tyrobp): involved in, ISO
- Tnfsf11 (TNF superfamily member 11): acts upstream of or within, ISO
- Slc9b2 (solute carrier family 9 member B2): acts upstream of or within, ISO
- Gpr68 (G protein-coupled receptor 68): acts upstream of or within, ISO

GO term: positive regulation of osteoclast development
Any process that activates or increases the frequency, rate or extent of osteoclast development.
Identifier: GO:2001206
Synonyms: positive regulation of osteoclast cell development
Parent terms: is a positive regulation of osteoclast differentiation; is a regulation of osteoclast development
Regulates: positively regulates osteoclast development
